CD27 (Homo sapiens): relations recorded in MSigDB transcription factor motif sets

CD27 has its expression controlled by FOXO4; LEF1; PAX4; TCF3; TCF4.